# HLF (HLF transcription factor, PAR bZIP family member)

Organism: Homo sapiens
Source: ChEA3 tissue library, fibroblast
Content: genes co-expressed with the factor in samples of this tissue

Co-expressed genes (300):
PCSK1N, IGF1, BCL2L1, KIF5C, FBXL21P, GRM5, CSRNP3, SNAP25, ABCD2, PPM1L, RRAGD, KIDINS220, MYT1L, CRY2, KRTAP5-2, DCLK1, DUSP26, SNAP91, PIK3R1, SCRT1, TTBK1, TMOD2, CYFIP2, CEP85L, XPR1,
RIMBP2, RUFY3, MAP3K10, MTCL3, EFNA3, GPRIN3, NRSN1, SCAMP5, NCAM2, APBB1, HS6ST3, KIF1A, APC, DUSP8, MATR3, SYT1, HERC1, CNTN1, FAT3, NSG2, SPAG6, NCOA1, CLASP2, UBC, DTX3,
COL25A1, SBF2, CLCN4, BRSK1, SLC23A2, ITPR1, SPTBN1, BRINP3, NAP1L2, FOXK1, PPARGC1A, GTPBP1, FAM171A2, DOCK3, PODXL2, PSD, BIRC6, TRIM9, PCDHAC1, THSD7A, PEG10, PITPNM1, CAMK4, RRM2B, RARB,
NRXN2, RAPGEF4, STMN4, DLX1, LMTK2, FAM13C, BMF, ADGRB2, TRIL, ATP6V0E2, CPE, HR, GRIA2, SLC8A3, PPFIA2, DICER1, R3HDM2P1, RORA, ENHO, SEPTIN3, LGI3, TET2, BRINP2, DDX24, LIN7A,
RAB3A, BRINP1, IRF2BP1, NBEA, SBF1, BLTP1, KBTBD11, RABEP1, ANK2, ASTN1, INSYN1, ITM2A, GASK1B, ASCL5, SYP, CA11, CNTN5, PRSS12, DLX2, ATRNL1, RALGAPA1, ADGRB3, TXLNB, DNM3, LMTK3,
SLC22A17, SYNE1, PPP2R1A, LRP1B, KRTAP5-1, FOXO6, SPG11, GPR149, CDK5R2, HSPA4L, SF3B1, NCAM1, DUX4L8, FBXO21, TMEM100, SECISBP2L, UBR5, ZNF91, KDM5C, ZC3H6, SLC4A10, AC009014.3, SRGAP3, RLF, RMND5A,
SUSD4, ATP6V1G2, MGA, NBL1, SCN2A, ZFR, RANBP2, REV3L, ARHGAP20, EGF, FBXW7, CDS2, KIAA0513, KIF1B, AEN, DLG2, OLFM3, BRSK2, HLA-B, GUCY1A2, PHYHIPL, CLTC, ATP5F1B, ATP6V0A1, CCNL2P1,
GOLGA2P7, LRRC4B, ADGRL1, ZNF609, DOK6, PHF3, ENPP5, ATP8A1, MIA3, RELL2, SLAIN1, SIAH3, MYH15, KCNJ4, KDM5B, ROBO1, CPLX1, CHST11, AVL9, SYT11, ZNF274, CPNE4, VPS13D, KIFAP3, KALRN,
THRA, GDF11, AKAP8L, SCAF8, RLIM, ZNF385D, CDS1, ATP2B3, SFPQ, DUX4L4, LTA, HOXA9, ZBTB37, VPS41, COX6A1, DYNC1I1, FKBP8, AC012078.2, LNX1, ZDHHC11B, BBC3, CAND1, LSAMP, POU2AF3, HECTD1,
DHRS3, OR11M1P, ASPNAT, LRP3, NGRN, PLCXD2, NEXMIF, YTHDC1, WDFY3, SMIM10L2B, RC3H2, PPP1R37, DST, ZBTB4, RGPD5, HIP1R, HOXA10, MAP2, ABHD8, NEFL, SMARCC2, OSTN, CTNNB1, ASH1L, EXOC4,
SPTAN1, SNN, NR1D1, MYCBP2, ADAM22, KLHL11, HIVEP2, OR7K1P, CCSER1, TMEM229B, FAM131B, GET3, RANBP3L, PCLO, SUGP2, CALM3, ZNF776, CHD8, SCD5, IGFBP2, PPP2R2B, DHX30, CPEB4, ZFAT, PPFIA3,
DYNC1H1, RP11-3L10.2, ADCY1, UVRAG, CELF1, CLPB, TCF20, CALM1, TULP4, VSTM2L, KMT2C, LRRC47, CDK5R1, ZDBF2, MEF2C, SESN3, OXCT1, WAC, FEM1B, PKIA, GIGYF2, PGM2L1, PLPPR1, RRN3, LNPEP
